Organism: Sus scrofa
Source: Gene Ontology annotations
Aspect: biological process
Evidence codes: IBA biological aspect of ancestor; IEA electronic annotation; ISS sequence or structural similarity

Genes annotated directly (9):
- C8B: involved in, IBA; IEA
- C2: involved in, IEA; IBA
- C8A: involved in, IBA
- CFH: involved in, IBA
- C4A: involved in, IBA
- C6: involved in, IBA; IEA
- C3: involved in, IEA; IBA
- C9: involved in, IBA; IEA
- C7: involved in, IBA; IEA; ISS

Genes annotated directly: involved in, IEA (9):
MASP2, C1R, CFB, C8G, CFI, COLEC11, MASP1, C1S, C5

Further genes annotated to more specific terms (17):
MBL1, A0A8W4FJA1, FCN2, CFP, MBL2, A0A286ZJL9, C1QC, FCN1, A0A8W4F8U6, CFD, C1QA, KRT1, IGHM, A0A286ZJZ7, A0A8W4FC15, COLEC10, A0A5G2QXT5

GO term: complement activation
Any process involved in the activation of any of the steps of the complement cascade, which allows for the direct killing of microbes, the disposal of immune complexes, and the regulation of other immune processes; the initial steps of complement activation involve one of three pathways, the classical pathway, the alternative pathway, and the lectin pathway, all of which lead to the terminal complement pathway.
Identifier: GO:0006956
Synonyms: complement cascade; complement response
Parent terms: is a immune effector process; is a activation of immune response; is a humoral immune response
Child terms with annotated genes: complement activation, lectin pathway (11); complement activation, alternative pathway (5); complement activation, classical pathway (12); complement activation, GZMK pathway (9)
